# MP:0002446 abnormal macrophage morphology

Organism: Mus musculus
Source: Enrichr library MGI Mammalian Phenotype 2017
Set type: genes associated with a phenotype

Genes (26):
- Abcg1 (ATP binding cassette subfamily G member 1)
- Arsg (arylsulfatase G)
- Ccr2 (C-C motif chemokine receptor 2)
- Chi3l1 (chitinase 3 like 1)
- Foxp3 (forkhead box P3)
- Galc (galactosylceramidase)
- Gba1 (glucosylceramidase beta 1)
- Hbb (hemoglobin beta chain complex)
- Hjv (hemojuvelin BMP co-receptor)
- Icam1 (intercellular adhesion molecule 1)
- Lif (leukemia inhibitory factor)
- Psap (prosaposin)
- Naglu (alpha-N-acetylglucosaminidase (Sanfilippo disease IIIB))
- Npc1 (NPC intracellular cholesterol transporter 1)
- Pla2g15 (phospholipase A2, group XV)
- Prph2 (peripherin 2)
- Rb1 (RB transcriptional corepressor 1)
- Rel (Rel proto-oncogene, NFKB subunit)
- Spic (Spi-C transcription factor (Spi-1/PU.1 related))
- Sftpd (surfactant associated protein D)
- Sgms2 (sphingomyelin synthase 2)
- Spp1 (secreted phosphoprotein 1)
- Slc29a3 (solute carrier family 29 (nucleoside transporters), member 3)
- Smpdl3b (sphingomyelin phosphodiesterase, acid-like 3B)
- Sumf1 (sulfatase modifying factor 1)
- Trpm2 (transient receptor potential cation channel, subfamily M, member 2)
